# CUAAAGG

Organism: Homo sapiens
Source: miEAA, miRBase Seed family mature

microRNAs (1):
- hsa-miR-4509
